EGR4 (early growth response 4)
Homo sapiens, ChEA3, ARCHS4 co-expression library

Content: the 300 genes whose expression follows the factor's most closely across public RNA-seq samples

Co-expressed genes (300):
SCG5, GCG, CHGB, PCSK1N, TM4SF4, PCSK2, TTR, NPAS4, PTPRN, PEMT, SLC30A8, SCG2, ELAPOR1, SCGN, TMEM176B, NEUROD1, CPE, RFX6, CYSTM1, ARFGEF3, CFC1, FAP, LOXL4, USH1C, PAPSS2,
QPCT, CD99, PTPRN2, SLC7A8, SSTR3, SCG3, GC, WNT4, GAD2, SSR4, TUSC3, KCNA5, KCNK16, BEX1, ISL1, PAM, PAX6, TMEM176A, WFS1, KCNMB2, NEURL1, ERO1B, GPR119, CRYBA2, RAB3B,
NAA20, ERLN, RGS4, RNASEK, DNAJC12, MBOAT4, TPD52, STX1A, UCN3, SMIM24, FEV, ABCC8, ST8SIA3, GCH1, NOL4, TMOD1, GPX3, TMEM59, SYNGR4, G6PC2, UNC79, HMGCLL1, FXYD2, C2CD4B, MTMR7,
ELL2, HEPACAM2, RPH3AL, PARM1, MYO3A, VWA5B2, TTC39A, SYT7, PLCXD3, CNNM1, SEC11C, P4HTM, TRIM9, SH3GL2, NKX2-2, TUNAR, LRP11, BTG2, SPINT2, SLC38A4, KDF1, CACNB2, SCGB2A1, AKAIN1, RIMBP2,
ENPP2, SAMD5, PPY2P, ANXA10, PDK4, SLC7A2, SLC35F3, CDK5R2, SLC7A14, RASD1, RAP1GAP, FAM174B, FAM131C, BAIAP3, NR0B1, KCNK3, PPY, NR4A1, F10, PAK3, RIN2, UNC13A, GNAS, IDS, CBX6,
ARL5AP4, STXBP1, FXYD6-FXYD2, C2CD4A, ENPP5, GRIA3, HS6ST3, RHBDD2, SEZ6L2, GLS, SLC12A5, EGR1, RIIAD1, RAP1GAP2, PCDH17, A1CF, SLC6A17, SPANXN4, RASGRF1, CAMK2B, CLU, FAM167A, ST18, SOWAHA, CFC1B,
RIPPLY2, CADPS, KCNK17, FRRS1L, MCOLN3, ARX, RAB3C, NRSN2, SSX2IP, PCSK1, SNRPN, SSTR2, CEP126, TMEM61, DUSP26, FBXL16, DIP2C-AS1, BEX2, CNTN1, PREPL, KCNJ6, TENT5A, BSN, MAPK8IP2, RCAN2,
CNTN4, VWA5A, PPP1R1A, TMX4, NPDC1, SSTR1, ICA1, CASR, BSCL2, GDA, TMEM236, IQSEC3, EPCAM, KCNJ4, BEX4, ANXA7, RAI2, DLGAP1, ZNG1E, DUSP8, RGS7, TMEM151A, SMIM22, TTC8, PER2,
NUPR2, EGR3, TATDN1, FFAR1, PSD, ARL1, PCBD1, KCNMA1, CMTM8, NSD3, KCNJ11, PAK6, ZNF331, SNAP25, MLXIPL, TMEM179, CDH10, BEX5, HSD17B14, TCEAL2, RRAGD, GPR148, EDN3, FBXO41, SLC16A12,
QDPR, GRM4, APLP1, ABLIM2, NENF, GNG4, PTPN5, NCDN, SLC8A2, SVOP, SIM1, DYNLT3, MAP3K15, GUCY1B1, CALY, UNC80, GOLT1A, ARHGAP1, CD99L2, NGEF, NPC1L1, TMEM132D, NMNAT2, AMER3, ITFG1,
TMEM14A, PHYHIP, LGI3, TSPYL1, HPCA, ICA1L, CAMKK1, NAP1L2, SGSM1, KCNK1, TMED4, SERTM1, GRIN1, GNAI1, SLC22A17, KRT222, CHST9, KLF10, ZDBF2, CALM1, CPNE8, MOB1B, SHISAL2B, RUNDC3A, ENTPD3,
ALDH1A1, DPP6, TMED8, DDN, SPTBN4, MAN1A1, PALS2, EPHX2, SLC2A13, SLC4A10, SYN1, NKX6-1, NALCN, CPLX2, TSPAN2, DYNC1I1, CPLX1, SH2D5, CDC50B, RGS9, PCDHB4, MRLN, TMEM198, RGPD5, CAMK2N1
